NICOL1 (Homo sapiens): relations recorded in curated interaction databases

NICOL1 interacts with NELL1 (IntAct/BioGRID) [PMID 28514442, 33961781]; NELL2 (IntAct/BioGRID) [PMID 28514442, 33961781]; TGFB1 (IntAct/BioGRID) [PMID 26186194, 28514442, 33961781].